Organism: Xenopus laevis
Source: Gene Ontology annotations
Aspect: molecular function
Evidence codes: IEA electronic annotation

Genes annotated directly: enables, IEA (16):
- chrna1.S (cholinergic receptor, nicotinic alpha 1 S homeolog)
- chrna2.L (cholinergic receptor, nicotinic alpha 2 L homeolog)
- chrnb2.S (cholinergic receptor nicotinic beta 2 subunit S homeolog)
- chrnb3.L (cholinergic receptor, nicotinic beta 3 L homeolog)
- chrna7.S (cholinergic receptor, nicotinic alpha 7 S homeolog)
- chrnb1.L (cholinergic receptor, nicotinic beta 1 L homeolog)
- chrna1.L (cholinergic receptor, nicotinic alpha 1 L homeolog)
- chrna4.S (cholinergic receptor, nicotinic alpha 4 S homeolog)
- chrnb3.S (cholinergic receptor, nicotinic beta 3 S homeolog)
- chrnd.L (cholinergic receptor, nicotinic delta L homeolog)
- chrne.L (cholinergic receptor, nicotinic epsilon L homeolog)
- chrna7.L (cholinergic receptor, nicotinic alpha 7 L homeolog)
- chrna4.L (cholinergic receptor, nicotinic alpha 4 L homeolog)
- chrna1.2.L (cholinergic receptor, nicotinic, alpha 1 (muscle), gene 2 L homeolog)
- chrng.L (cholinergic receptor, nicotinic gamma L homeolog)
- chrna2.S (cholinergic receptor, nicotinic alpha 2 S homeolog)

GO term: acetylcholine-gated monoatomic cation-selective channel activity
Selectively enables the transmembrane transfer of a cation by a channel that opens upon binding acetylcholine.
Identifier: GO:0022848
Synonyms: acetylcholine-activated cation-selective channel activity; acetylcholine-gated cation channel activity; ionotropic acetylcholine receptor activity; nAChR; nicotinergic acetylcholine receptor activity; nicotinic acetylcholine-activated cation-selective channel activity
Parent terms: is a excitatory extracellular ligand-gated monoatomic ion channel activity; is a postsynaptic neurotransmitter receptor activity; is a ligand-gated monoatomic cation channel activity; is a transmitter-gated monoatomic ion channel activity involved in regulation of postsynaptic membrane potential
